Organism: Homo sapiens
Source: miEAA, miRTarBase mature

microRNAs (29):
hsa-miR-4752, hsa-miR-4517, hsa-miR-23c, hsa-miR-384, hsa-miR-5680, hsa-miR-374a-5p, hsa-miR-369-3p, hsa-miR-5692b, hsa-miR-4800-5p, hsa-miR-1303, hsa-miR-374b-5p, hsa-miR-6833-5p, hsa-miR-7975, hsa-miR-556-5p, hsa-miR-23a-3p, hsa-miR-5692c, hsa-miR-130a-5p, hsa-miR-147b-3p, hsa-miR-4289, hsa-miR-210-3p, hsa-miR-6875-3p, hsa-miR-3159, hsa-miR-6083, hsa-miR-23b-3p, hsa-miR-5583-3p,
hsa-miR-1250-3p, hsa-miR-3138, hsa-miR-610, hsa-miR-5571-3p

microRNA set: SDHD
